# heart formation

Organism: Gallus gallus
Source: Gene Ontology annotations
Aspect: biological process
Evidence codes: IEA electronic annotation

The developmental process pertaining to the initial formation of the heart from unspecified parts. This process begins with the specific processes that contribute to the appearance of the heart field and the arrival of cardiac neural crest to the heart region. The process ends when the structural rudiment is recognizable.

Genes annotated directly (3):
- EMP2 (epithelial membrane protein 2): involved in, IEA
- LEMD2 (LEM domain containing 2): involved in, IEA
- RBM20 (RNA binding motif protein 20): involved in, IEA

Further genes annotated to more specific terms (5):
BMP4, FN1, ISL1, LRP2, WNT11

Identifier: GO:0060914
Parent terms: is a animal organ formation; part of heart morphogenesis
Child terms with annotated genes: heart field specification (4); cell migration involved in heart formation (1)
